Olivierus martensii: curated Gene Ontology annotations
Source: UniProt-GOA
Evidence codes: EXP inferred from experiment; IDA direct assay; ISS sequence or structural similarity; NAS non-traceable author statement; TAS traceable author statement

fibrinolysis (biological process, GO:0042730)
- P0C8M2 (Serine proteinase-like BMK-CBP): NOT involved in, IDA PMID:18625260

venom-mediated disruption of extracellular matrix in another organism (biological process, GO:0044523)
- P86100 (Hyaluronidase HYA1): involved in, TAS PMID:18611448

venom-mediated inhibition of voltage-gated potassium channel activity (biological process, GO:0044562)
- P0DJ49 (Kunitz-type serine protease inhibitor BmKTT-1): involved in, IDA in interaction with taxon 10090 PMID:22354971
- P0DJ50 (Kunitz-type serine protease inhibitor BmKTT-2): involved in, IDA in interaction with taxon 10090 PMID:22354971
- P0DJ47 (Kunitz-type serine protease inhibitor BmKTT-3): involved in, IDA in interaction with taxon 10090 PMID:22354971

venom-mediated inhibition of voltage-gated sodium channel activity (biological process, GO:0044493)
- O61705 (Neurotoxin BmK-M10): involved in, IDA PMID:15200476

venom-mediated suppression of fibrinolysis (biological process, GO:0140099)
- P0DJ50: involved in, IDA PMID:26363290

venom-mediated suppression of sensory perception of pain (biological process, GO:0044741)
- AGP-SYPU1 (Neurotoxin BmK AGP-SYPU1): involved in, IDA in interaction with taxon 10090 PMID:20945457

extracellular region (cellular component, GO:0005576)
- Q9UAD0 (Chlorotoxin-like BmK CT): located in, EXP PMID:22887697
- P59938 (Potassium channel toxin gamma-KTx 2.2): located in, EXP PMID:22887697
- Q95P90 (HMG-CoA reductase inhibitor bumarsin): located in, EXP PMID:22575281
- Q9NII5 (Potassium channel toxin alpha-KTx 1.6): located in, EXP PMID:9354615
- P0DJ49: located in, NAS PMID:22354971
- Q9Y0X6 (BmK-YA precursor): located in, EXP PMID:22792309
- Q9U8D2 (Potassium channel toxin alpha-KTx 8.2): located in, EXP PMID:9151979
- Q9NII6 (Potassium channel toxin alpha-KTx 1.5): located in, EXP PMID:9354615
- Q9U8D1 (Potassium channel toxin alpha-KTx 9.2): located in, EXP PMID:9151979
- H2ER23 (Potassium channel toxin alpha-KTx 1.15): located in, ISS
- P0DMR8 (Toxin BmKK12): located in, EXP PMID:22887697
- P0C5S7 (Insect toxin BmK AngP1): located in, EXP PMID:11454167
- H2ER22 (Potassium channel toxin alpha-KTx BmKcug1a): located in, ISS
- P0DQU0 (Defensin BmKDfsin5): located in, EXP PMID:31954123
- G4V3T9 (Neurotoxin BmK AGAP-SYPU2): located in, EXP PMID:24269605
- Q9TVX3 (Potassium channel toxin alpha-KTx 5.3): located in, EXP PMID:9151979
- P58488 (Alpha-like toxin BmK M2): located in, EXP PMID:10666623
- Q95WX6 (Beta-insect depressant toxin BmKITb): located in, EXP PMID:12472844
- F6K5S6 (Antimicrobial peptide marcin-18): located in, EXP PMID:29896190
- P0DUK8 (Toxin BmK NSPK): located in, EXP PMID:33466524
- Q9BJX2 (Potassium channel toxin alpha-KTx 14.3): located in, EXP PMID:22887697
- Q8I0L5 (Potassium channel toxin alpha-KTx 15.2): located in, EXP PMID:11457451
- P0DMR9 (Toxin BmKK16): located in, EXP PMID:22887697
- O61705: located in, IDA PMID:15200476
- P86100: located in, IDA PMID:18611448
- Q9NJP7 (Potassium channel toxin alpha-KTx 9.1): located in, EXP PMID:9151979
- O77091 (Beta-insect excitatory toxin BmK IT-AP): located in, EXP PMID:11042276; located in, EXP PMID:10400300
- P0DJ50: located in, NAS PMID:22354971
- Q9NII7 (Potassium channel toxin alpha-KTx 3.6): located in, IDA PMID:20713119
- P0DV30 (Sodium channel neurotoxin BmK NT2): located in, EXP PMID:28591591
- O61668 (Beta-insect excitatory toxin BmKIT1): located in, EXP PMID:8068186
- AGP-SYPU1: located in, IDA PMID:20945457
- H2ETQ6 (Potassium channel toxin alpha-KTx 1.14): located in, ISS
- P0C8M2: located in, IDA PMID:18625260
- Q9BJW4 (Chlorotoxin-like peptide Bm12-b): located in, EXP PMID:22887697
- P58328 (Alpha-like toxin BmK-M4): located in, EXP PMID:9203297
- P45697 (Alpha-like toxin BmK M1): located in, EXP PMID:8896191
- P15228 (Toxin BmKAEP): located in, IDA PMID:2930463
- P0DJ47: located in, NAS PMID:22354971
- Q95NK7 (Potassium channel toxin alpha-KTx 14.2): located in, EXP PMID:22887697

host cell membrane (cellular component, GO:0033644)
- P0DJ49: located in, NAS PMID:22354971
- P0DJ50: located in, NAS PMID:22354971
- P0DJ47: located in, NAS PMID:22354971

hyaluronoglucuronidase activity (molecular function, GO:0033906)
- P86100: enables, IDA PMID:18611448

hyalurononglucosaminidase activity (molecular function, GO:0004415)
- P86100: enables, EXP PMID:18611448

opioid peptide activity (molecular function, GO:0001515)
- Q9Y0X6: enables, IDA PMID:22792309

potassium channel inhibitor activity (molecular function, GO:0019870)
- O61705: enables, IDA PMID:15200476
- Q9NII7: enables, IDA PMID:20713119

serine-type endopeptidase inhibitor activity (molecular function, GO:0004867)
- P0DJ49: enables, IDA PMID:22354971
- P0DJ50: enables, IDA PMID:22354971
- P0DJ47: enables, IDA PMID:22354971

signaling receptor binding (molecular function, GO:0005102)
- P0C8M2: enables, IDA (occurs in cell surface) PMID:18625260

sodium channel inhibitor activity (molecular function, GO:0019871)
- O61705: enables, IDA PMID:15200476
- P15228: enables, NAS PMID:11298767

toxin activity (molecular function, GO:0090729)
- O61705: enables, IDA PMID:15200476
